# PD230936

Organism: Homo sapiens
Source: Probes & Drugs

Targets (13):
- TGR: biochemical pActivity 4.6
- LMNA (lamin A/C): biochemical pActivity 4.95
- GLA (galactosidase alpha): biochemical pActivity 4.85
- CASP7 (caspase 7): biochemical pActivity 4.9
- KDM4E (lysine demethylase 4E): biochemical pActivity 4.55
- HPGD (15-hydroxyprostaglandin dehydrogenase): biochemical pActivity 4.55
- MAPK1 (mitogen-activated protein kinase 1): biochemical pActivity 4.6
- LEF: biochemical pActivity 5.1
- CASP1 (caspase 1): biochemical pActivity 4.9
- GAA (alpha glucosidase): biochemical pActivity 4.62
- HSD17B10 (hydroxysteroid 17-beta dehydrogenase 10): biochemical pActivity 4.5
- ALDH1A1 (aldehyde dehydrogenase 1 family member A1): biochemical pActivity 4.55
- RORC (RAR related orphan receptor C): biochemical pActivity 4.7
